Organism: Homo sapiens
Source: MSigDB 2026.2.Hs, GO biological process

Members (7):
- ANGPTL4 (angiopoietin like 4)
- ANGPTL3 (angiopoietin like 3)
- DENND5B (DENN domain containing 5B)
- LPCAT3 (lysophosphatidylcholine acyltransferase 3)
- PRAP1 (proline rich acidic protein 1)
- LPL (lipoprotein lipase)
- MIR30C1 (microRNA 30c-1)

Gene set: GOBP_REGULATION_OF_ACYLGLYCEROL_TRANSPORT
regulation of acylglycerol transport
Exact source: GO:1901506
